GO term: Casparian strip
Species: Arabidopsis thaliana
Database: Gene Ontology annotations
Description: Region of plant cell wall specialised to act as a seal to prevent back leakage of secreted material (analogous to tight junction between epithelial cells). Found particularly where root parenchymal cells secrete solutes into xylem vessels. The barrier is composed of suberin; a fatty substance, containing long chain fatty acids and fatty esters, also found in the cell walls of cork cells (phellem) in higher plants.
Identifier: GO:0048226
Parent terms: is a cellular anatomical structure; part of secondary cell wall
Aspect: cellular component
Evidence codes: IBA biological aspect of ancestor; IDA direct assay; IEA electronic annotation; IMP mutant phenotype

Genes annotated directly (16):
- AT2G16385 (aspartate carbamoyltransferase): is active in, IBA | located in, IMP PMID:28104889
- AT4G34600 (uncharacterized protein): is active in, IBA | located in, IMP PMID:28104889
- CASP1 (Uncharacterized protein family (UPF0497)): is active in, IBA | located in, IDA PMID:21593871; IDA PMID:24920445
- CASP2 (Uncharacterized protein family (UPF0497)): is active in, IBA | located in, IDA PMID:21593871
- CASP3 (Uncharacterized protein family (UPF0497)): is active in, IBA | located in, IDA PMID:21593871
- CASP4 (Uncharacterized protein family (UPF0497)): is active in, IBA | located in, IDA PMID:21593871
- CASP5 (Uncharacterized protein family (UPF0497)): located in, IDA PMID:21593871
- ESB1 (Disease resistance-responsive (dirigent-like protein) family protein): located in, IDA PMID:23940370
- GSO1 (Leucine-rich repeat transmembrane protein kinase): located in, IMP PMID:25233277; IMP PMID:28104889; IEA
- GSO2 (Leucine-rich repeat transmembrane protein kinase): located in, IMP PMID:28104889; IEA
- LAC1 (laccase 1): located in, IDA PMID:33139576
- LAC13 (laccase 13): located in, IDA PMID:33139576
- LAC3 (laccase 3): located in, IDA PMID:33139576
- LAC5 (laccase 5): located in, IDA PMID:33139576
- MYB36 (myb domain protein 36): located in, IDA PMID:26124109; IMP PMID:26124109; IMP PMID:26371322
- MYB39 (myb domain protein 39): located in, IDA PMID:32027440
